Senior-Loken syndrome
Drosophila melanogaster, Alliance of Genome Resources disease annotations

A syndrome characterized by progressive wasting of the filtering unit of the kidney (nephronophthisis), with or without medullary cystic renal disease, and progressive eye disease.

Identifier: DOID:0050576
Synonyms: juvenile nephronophthisis with Leber amaurosis; renal dysplasia and retinal aplasia; renal dysplasia retinal aplasia; renal-retinal syndrome; Senior-Løken syndrome
Parent terms: is a autosomal recessive disease; is a Leber congenital amaurosis; is a syndrome; is a cystic kidney disease; is a Hereditary Optic Atrophies
Child terms with annotated genes: Senior-Loken syndrome 6 (1); Senior-Loken syndrome 7 (1); Senior-Loken syndrome 8 (1); Senior-Loken syndrome 9 (1)
Evidence codes: IEA electronic annotation

Associated genes (1):
- Oseg6 (Outer segment 6): implicated via orthology, IEA based on WDR19 (Hsa)

Further genes annotated to more specific terms (3):
CG45105, IFT54, Cep290
